# TG(22:0/20:4(5Z,8Z,11Z,14Z)/20:2n6)

Organism: Homo sapiens
Source: Harmonizome dataset HMDB Metabolites of Enzymes
Set type: metabolite
Association: protein-metabolite associations by manual literature curation
Measurement: association by literature curation

Genes (34):
APOA1 APOA4 APOA5 APOB APOC3 APOE CD36 CEL CES1 CETP CPT1A CPT1B CPT2 DGAT1 DGAT2 LIPA LIPC LIPE LIPF LIPG LPL MGLL MOGAT1 MOGAT2 MOGAT3
MTTP P4HB PLB1 PNLIP PNLIPRP1 PNLIPRP2 PNPLA3 PNPLA4 SLC27A1

Link: http://www.hmdb.ca/metabolites/HMDB46743
